Organism: Danio rerio
Source: ZFIN single-gene phenotypes, by affected structure or process
Aspect: biological process

Genes whose perturbation gives this phenotype (4):
- nek2 (NIMA-related kinase 2): (decreased process quality) WT + MO1-nek2 ZDB-PUB-130927-22
- ift70 (intraflagellar transport 70): (disrupted) ift70<m477/m477> (AB/TU) ZDB-PUB-070907-22
- rpgrip1 (RPGR interacting protein 1): (decreased process quality) rpgrip1<fh314/fh314> ZDB-PUB-171206-7
- rpgrb (retinitis pigmentosa GTPase regulator b): (decreased process quality) WT + MO1-rpgrb ZDB-PUB-130927-22

Phenotype: retinal rod cell development
Development of a rod cell, one of the sensory cells in the eye that reacts to the presence of light. Rod cells contain the photopigment rhodopsin or porphyropsin and are responsible for vision in dim light.
Identifier: GO:0046548
Parent terms: is a eye photoreceptor cell development; part of retinal rod cell differentiation
